Relations of Homo sapiens RNF212 in MSigDB transcription factor motif sets, through Pathway Commons

RNF212 has its expression controlled by NR1H4; PAX3; PDX1.